Cell type: Fusiform cerebral cell, Blood vessel, Fusiform Cerebral Aneurysms
Species: Homo sapiens
Database: CellMarker 2.0
Papers: Somatic PDGFRB Activating Variants in Fusiform Cerebral Aneurysms. American journal of human genetics 2019 (PMID 31031011)
Tissue: Blood vessel
Condition: Fusiform Cerebral Aneurysms

Marker genes (1):
- PDGFRB (platelet derived growth factor receptor beta): experiment (PMID 31031011)
